# Znf76 (zinc finger protein 523)

Organism: Mus musculus
Source: TFLink, small- and large-scale evidence

Targets (2):
Adamtsl2, Tcp1
